Organism: Mus musculus
Source: miEAA, miRWalk GO mature

microRNAs (1):
- mmu-miR-146a-5p

microRNA set: GO0019886 antigen processing and presentation of exogenous peptide antigen via mhc class ii
